SOAT1
Homo sapiens, miEAA, miRTarBase mature

microRNAs (55):
hsa-miR-665, hsa-miR-500a-3p, hsa-miR-548h-3p, hsa-miR-4453, hsa-miR-4433a-3p, hsa-miR-510-5p, hsa-miR-4478, hsa-miR-4538, hsa-miR-548ac, hsa-miR-4756-5p, hsa-miR-98-5p, hsa-miR-4684-5p, hsa-miR-122-3p, hsa-miR-2681-3p, hsa-miR-548am-3p, hsa-miR-485-5p, hsa-miR-548j-3p, hsa-miR-548bb-3p, hsa-miR-4722-5p, hsa-miR-5690, hsa-miR-512-5p, hsa-miR-4695-5p, hsa-miR-6754-5p, hsa-miR-548ah-3p, hsa-miR-7113-5p,
hsa-miR-8077, hsa-miR-6893-5p, hsa-miR-548ae-3p, hsa-miR-548z, hsa-miR-3929, hsa-miR-4441, hsa-miR-4682, hsa-miR-193b-3p, hsa-miR-548x-3p, hsa-miR-7160-5p, hsa-miR-4739, hsa-miR-6808-5p, hsa-miR-548aj-3p, hsa-miR-6884-5p, hsa-miR-4649-3p, hsa-miR-4270, hsa-miR-1321, hsa-miR-940, hsa-miR-6753-5p, hsa-miR-548aq-3p, hsa-miR-1827, hsa-miR-548d-3p, hsa-miR-3664-3p, hsa-miR-1303, hsa-miR-215-5p,
hsa-miR-4768-3p, hsa-miR-186-5p, hsa-miR-6771-3p, hsa-miR-3675-3p, hsa-miR-192-5p
